Set: taste receptor activity (GO:0008527)
Species: Drosophila melanogaster
Database: FlyEnrichr library GO Molecular Function 2018
Set type: genes annotated to a Gene Ontology molecular function

Genes (61):
- Gr10a (Gustatory receptor 10a)
- Gr10b (Gustatory receptor 10b)
- Gr21a (Gustatory receptor 21a)
- Gr22a (Gustatory receptor 22a)
- Gr22b (Gustatory receptor 22b)
- Gr22c (Gustatory receptor 22c)
- Gr22d (Gustatory receptor 22d)
- Gr22e (Gustatory receptor 22e)
- Gr22f (Gustatory receptor 22f)
- Gr23a (Gustatory receptor 23a)
- Gr28a (Gustatory receptor 28a)
- Gr28b (Gustatory receptor 28b)
- Gr2a (Gustatory receptor 2a)
- Gr32a (Gustatory receptor 32a)
- Gr33a (Gustatory receptor 33a)
- Gr36a (Gustatory receptor 36a)
- Gr36b (Gustatory receptor 36b)
- Gr36c (Gustatory receptor 36c)
- Gr39a (Gustatory receptor 39a)
- Gr39b (Gustatory receptor 39b)
- Gr43a (Gustatory receptor 43a)
- Gr47a (Gustatory receptor 47a)
- Gr47b (Gustatory receptor 47b)
- Gr57a (Gustatory receptor 57a)
- Gr58a (Gustatory receptor 58a)
- Gr58b (Gustatory receptor 58b)
- Gr58c (Gustatory receptor 58c)
- Gr59a (Gustatory receptor 59a)
- Gr59b (Gustatory receptor 59b)
- Gr59c (Gustatory receptor 59c)
- Gr59d (Gustatory receptor 59d)
- Gr59e (Gustatory receptor 59e)
- Gr59f (Gustatory receptor 59f)
- Gr5a (Gustatory receptor 5a)
- Gr61a (Gustatory receptor 61a)
- Gr63a (Gustatory receptor 63a)
- Gr64a (Gustatory receptor 64a)
- Gr64b (Gustatory receptor 64b)
- Gr64c (Gustatory receptor 64c)
- Gr64d (Gustatory receptor 64d)
- Gr64e (Gustatory receptor 64e)
- Gr64f (Gustatory receptor 64f)
- Gr66a (Gustatory receptor 66a)
- Gr68a (Gustatory receptor 68a)
- Gr77a (Gustatory receptor 77a)
- Gr85a (Gustatory receptor 85a)
- Gr89a (Gustatory receptor 89a)
- Gr8a (Gustatory receptor 8a)
- Gr92a (Gustatory receptor 92a)
- Gr93a (Gustatory receptor 93a)
- Gr93b (Gustatory receptor 93b)
- Gr93c (Gustatory receptor 93c)
- Gr93d (Gustatory receptor 93d)
- Gr94a (Gustatory receptor 94a)
- Gr97a (Gustatory receptor 97a)
- Gr98a (Gustatory receptor 98a)
- Gr98b (Gustatory receptor 98b)
- Gr98c (Gustatory receptor 98c)
- Gr98d (Gustatory receptor 98d)
- Gr9a (Gustatory receptor 9a)
- Ir76b (Ionotropic receptor 76b)
